Relations of Homo sapiens MYRF in curated interaction databases, through Pathway Commons

MYRF interacts with APOA1 (IntAct) [PMID 33845483]; ATG16L1 (BioGRID) [PMID 37689310]; GPRC5B (BioGRID) [PMID 33961781]; GRAMD2B (BioGRID) [PMID 33961781]; KCNE3 (BioGRID) [PMID 33961781]; NRAS (BioGRID) [PMID 30639242]; PCDHB3 (BioGRID) [PMID 33961781]; TOP3B (BioGRID) [PMID 35748872].